SABVL
Caenorhabditis elegans, WormBase anatomy annotations

Ring interneuron, anteriorly projecting process that runs sublaterally, synapses to anterior body muscles in L1

Identifier: WBbt:0004998
Parent terms: is a SAB; is a retrovesicular ganglion neuron

Genes expressed here (34):
- acr-2 (Acetylcholine receptor subunit beta-type acr-2): WBPaper00060815
- bnc-1 (Basonuclin zinc finger protein homolog): WBPaper00050590; WBPaper00051453 | enriched, WBPaper00065841
- ceh-6 (Homeobox protein ceh-6): WBPaper00004617
- cho-1 (High-affinity choline transporter 1): WBPaper00049020 | enriched, WBPaper00065841
- ddr-2 (Discoidin domain-containing receptor tyrosine kinase B): WBPaper00046717
- del-1 (Amiloride-sensitive sodium channel subunit alpha;Degenerin del-1): WBPaper00003757; WBPaper00051453 | enriched, WBPaper00065841
- egl-44 (TEA domain-containing protein;Transcription enhancer factor-like protein egl-44): WBPaper00055360 | enriched, WBPaper00065841
- exc-7 (RRM domain-containing protein): WBPaper00058767
- fax-1 (Nuclear hormone receptor family member fax-1): WBPaper00003941
- flp-11 (SPLDEEDFAPESPLQ-amide): WBPaper00024197 | enriched, WBPaper00065841
- frpr-7 (G-protein coupled receptors family 1 profile domain-containing protein): WBPaper00055565
- gab-1 (Gamma-aminobutyric acid receptor subunit beta): WBPaper00050266 | enriched, WBPaper00065841
- glr-4 (GLutamate Receptor family (AMPA)): WBPaper00046717; WBPaper00060815 | enriched, WBPaper00065841
- glr-5 (GLutamate Receptor family (AMPA)): WBPaper00004567
- ilys-5 (lysozyme): uncertain, WBPaper00049981
- inx-8 (Innexin-8): WBPaper00034741
- lgc-36 (Ligand-Gated ion Channel): WBPaper00050266 | enriched, WBPaper00065841
- lgc-37 (Ligand-Gated ion Channel): WBPaper00050266
- lin-29 (C2H2-type domain-containing protein;Zinc finger transcription factor lin-29): WBPaper00055982
- lin-41 (Protein lin-41): WBPaper00061922
- madd-4 (Protein madd-4): WBPaper00040335 | enriched, WBPaper00065841
- npr-6 (G-protein coupled receptors family 1 profile domain-containing protein): WBPaper00055565
- ser-2 (G-protein coupled receptors family 1 profile domain-containing protein;Tyramine receptor Ser-2): WBPaper00006180
- sng-1 (Synaptogyrin homolog 1): WBPaper00004838 | enriched, WBPaper00065841
- srb-16 (Serpentine receptor class beta-16): WBPaper00051449 | uncertain, WBPaper00053510
- srh-15 (Serpentine Receptor, class H): WBPaper00060815
- sri-18 (Serpentine Receptor, class T): WBPaper00053510
- sup-1 (Protein SUP-1): WBPaper00041593
- syg-1 (Ig-like domain-containing protein;Synaptogenesis protein syg-1): WBPaper00033047
- unc-17 (Vesicular acetylcholine transporter unc-17): WBPaper00049020 | enriched, WBPaper00065841
- unc-3 (Transcription factor unc-3): WBPaper00046717 | enriched, WBPaper00065841
- unc-4 (Homeobox protein unc-4): WBPaper00002281; WBPaper00004594; WBPaper00044613; 1 more | enriched, WBPaper00065841
- unc-62 (Homeobox protein unc-62): WBPaper00060123 | enriched, WBPaper00065841
- unc-8 (Degenerin unc-8): WBPaper00046717; WBPaper00060815 | enriched, WBPaper00065841

Genes expressed here: WBPaper00060123 (19):
ceh-100, ceh-18, ceh-20, ceh-21, ceh-30, ceh-38, ceh-39, ceh-41, ceh-44, ceh-48, ceh-58, ceh-74, ceh-82, ceh-88, ceh-89, irx-1, nsy-7, zag-1, zfh-2

Genes expressed here: enriched, WBPaper00065841 (185):
acc-1, acc-4, acr-14, acr-18, acr-19, acr-9, acs-2, acy-2, agr-1, anp-1, asic-1, asp-9, B0391.14, B0391.8, C01C4.3, C05B5.4, C06E2.9, C06E7.2, C09G5.13, C13A2.12, C18B2.2, C24H12.1, C24H12.2, C25A6.1, C26D10.6,
cal-4, cav-1, ceh-13, ces-1, cha-1, cle-1, col-130, cutl-19, cutl-23, daf-37, dhs-16, dhs-17, dmsr-7, EGAP4.1, egl-47, elt-1, epac-1, exp-1, exp-2, F02A9.1, F02E9.10, F08D12.12, F08F3.1, F08G12.3, F08G5.19,
F08G5.3, F11C1.4, F21A9.2, F22F1.2, F26E4.3, F29B9.12, F32B5.2, F32D8.7, F38B6.6, F41F3.10, F46A8.11, F46A8.9, F46C5.2, F47D12.3, F52A8.3, F54E4.4, F55C5.6, fbxb-67, fmil-1, gar-2, gbb-1, gbb-2, gem-4, glb-22, glb-7,
gopc-1, gtnt-48, H08M01.1, H14E04.2, H43I07.4, hecw-1, hot-2, hot-8, igcm-1, irk-2, K01A11.1, K01A11.8, K03H6.5, K05F1.1, K07C11.7, K09E4.4, K09F6.10, K09F6.13, K09F6.15, K09F6.6, K09F6.9, lect-2, lgc-31, lgc-4, lgc-42,
lin-2, linc-165, lron-14, M03E7.1, mab-9, mctp-1, mec-9, mig-1, mig-13, mig-39, mihp-1, mom-5, msh-5, ncx-4, nep-26, nlp-21, nlp-9, npr-30, npr-39, nssp-12, nssp-20, nssp-30, nssp-78, odr-2, oig-5,
pll-1, R07D5.2, R10E11.5, rabr-3, rabr-4, rhgf-1, rig-6, rrc-1, selt-1.2, sod-4, soem-1, sto-6, sulp-2, syg-2, T01C1.4, T01G1.2, T04C9.7, T28F12.1, tag-180, tag-4, tba-9, trp-1, try-7, tsp-7, ttr-52,
twk-13, twk-29, twk-30, twk-35, twk-39, twk-40, twk-43, twk-46, twk-48, twk-49, twk-7, ugt-65, unc-129, unc-41, unc-55, unc-75, unc-77, W05E10.5, W10C4.1, Y119C1B.3, Y37F4.1, Y39A3B.1, Y53F4B.12, Y53F4B.51, Y72A10A.1,
Y73B6A.1, ZC155.2, zig-8, ZK353.10, ZK353.4, ZK622.5, ZK742.6, ZK757.2, zyx-1, zzz-1
